MAFK
Homo sapiens, miEAA, NPInter mature

microRNAs (14):
hsa-miR-761, hsa-miR-363-3p, hsa-miR-15b-3p, hsa-miR-137-3p, hsa-miR-4274, hsa-miR-548m, hsa-miR-518a-3p, hsa-miR-92b-3p, hsa-miR-527, hsa-miR-32-3p, hsa-miR-3177-3p, hsa-miR-367-3p, hsa-miR-25-3p, hsa-miR-92a-1-5p
